# Lu-99A

Organism: Homo sapiens
Source: Enrichr library DepMap WG CRISPR Screens Sanger CellLines 2019
Set type: genes whose CRISPR knockout reduces the fitness of a cancer cell line
Resource: https://depmap.org/

Genes (563):
COASY, INTS10, SUPT4H1, RBM18, BAK1, MICB, CDC25B, COXFA4, RPL36AL, RTCB, VMA21, CFL1, TUBG2, ZNHIT1, WDR46, LAMTOR1, CCP110, FKBPL, VPS13D, SINHCAF, FERMT2, CIT, LIMS4, TTF2, DPAGT1,
MCPH1, VPS50, CROCC, ZRANB2, AP1S2, ADAR, CELSR2, ELP2, AIRIM, VPS53, NFYB, VEZT, HSPD1, CTC1, ZNF217, PPAN-P2RY11, ACTB, BOD1L1, PABIR1, BCAP31, POLR1D, FNTB, IL9R, NACA, CD3D,
FECH, NDOR1, COG8, SLC25A38, TSEN54, DSTN, CDCA5, ARPC2, NIPBL, YPEL5, RAB28, TLK2, OLA1, COPS3, XRCC3, GTF3C3, GABPB1, CMC1, ACTR8, KDSR, TIPARP, GEMIN2, CCNE2, DNM1L, ZNF468,
INTS5, WDR48, RIF1, ADH5, POT1, MDM4, CCNT1, CMTR2, BRD2, CLEC18C, EMC7, PDCD5, YY1, NDUFB6, SASS6, H2BC12, PPIE, PTAR1, PRAC1, ZCRB1, COX19, FAM86C1P, TIMM23, PPP4R2, HNRNPA2B1,
YWHAZ, FRG2C, RPN1, ISY1-RAB43, IDH3A, ZC3H11A, KANSL1, PITRM1, ARHGAP11B, YME1L1, GNB1L, OSBP, TIMM50, DHPS, RSPH10B2, VPS54, IMPDH2, LIG1, SPNS1, MMS19, DHX33, MBTPS1, TIMM17A, NXT1, OIP5,
NUMA1, BCAR3, RNASEK, CUL1, ORC3, OSTC, CNOT1, RAD51B, GAPDH, SCGB1C1, RDM1, TRIP13, SLC39A10, STIL, FGFR1OP2, GLMN, EXOSC10, FURIN, CCNL1, ELP6, UQCRH, DYNLL1, RMI2, DDX1, TIMM22,
KRTAP9-6, NDE1, NAE1, MBTPS2, GMNN, LSM10, CWF19L2, OCM2, ELAVL1, NOP2, H2AC12, TIMCC, DEFB114, XRCC2, ZC3H13, MSTO1, CBLL1, CCDC179, SAFB, CEP135, CDK2, KTI12, PCNP, HNRNPM, VHL,
PTK2, EAF1, PERP, PFN1, FUBP1, NUTM2F, TRAPPC2L, CCDC12, JMJD6, RBM28, BCL2L12, NSMCE4A, CLASRP, NAA35, KIF14, DOHH, ICE2, INS, TRIP12, VTI1B, NUP35, MATR3, PIGY, FNBP4, H2BC5,
TUBE1, ACTR1A, MT1A, MED19, SRPRB, QRICH1, PAPOLA, AK4, RMI1, LLPH, PGK1, PRCC, ZMAT2, ELOF1, CTAG1B, EXTL2, IPO9, HSD3B1, BTBD7, ING3, ELP5, VCF2, PPP1CC, ACSL4, ZFX,
DHRSX, ATL2, KIF22, TPI1, DOLPP1, ZNF236, EDC4, TRIM49, ZZZ3, TRA2B, ARFRP1, KDM8, GTF3C5, TAF2, BARD1, BRI3BP, LAGE3, LSM12, WBP4, ITGB5, PRP4K, KPNA2, E2F3, SVBP, NT5C1B-RDH14,
COG5, VPS72, PTMS, RHOA, RTTN, COP1, SPAG5, PFDN1, PIK3R4, PPAT, WDR55, VMA12, CRIPTO, RSPH9, DYNC1LI1, METAP2, COG6, TELO2, RPL10, AK3, METTL15, THUMPD1, KRT81, SLC25A5, VRK1,
DNAJC9, RHNO1, NELFA, INO80B, MMGT1, FAM133B, BTF3, NOC3L, CEP192, TOE1, FAM153B, SEC63, UCHL5, ZMAT5, NOL11, HSBP1, SFSWAP, EEF1G, NCKAP1, PPP1CA, USP18, MRGBP, PRDM10, ZNF574, MVD,
AMD1, ALG10B, EXOC1, GOLT1B, CNOT9, MT1B, FAM25A, PINX1, NBAS, RPAIN, E4F1, NAA25, ICMT, CHD1, GOT2, TRIM48, C2orf76, NOC4L, KMT5B, WDR74, MED8, EIF2B1, GPHRB, ADAT3, LAMTOR4,
UBE2S, INTS12, XAGE3, YAP1, SCAP, CENPF, USP1, UBE2N, PRDX2, LGALS9, ATP5MF, VPS16, DLST, BRAP, CTU1, TIMM29, PIK3CA, CIP2A, PGAM1, ITGAV, H2AZ1, ANKRD49, EMC3, VPS52, ARPC3,
EAPP, SEC61B, C19orf53, PRR5-ARHGAP8, TRIB1, XPOT, ATP5PB, RBM33, POLR1G, RAB18, GPHRA, GTF2H4, GNGT1, ALG13, URM1, RPN2, LGALS9C, RAD9A, ALKBH8, COG3, VPS29, DEFB129, SOFU1, WNK1, DOLK,
TCERG1, BPTF, UROD, TPRKB, POLR3D, TOR1AIP2, NOP53, BUD13, LCMT1, SRP72, ILK, CCDC86, VCX2, PELO, MPHOSPH6, LCE5A, EXOC8, KRAS, HEATR3, ORC5, H2AC20, ADRM1, MIS18BP1, NDC1, ETFRF1,
BLM, IMMT, RRAGA, BRCA1, PIK3C3, TRMT6, ZNF98, DNAAF10, TACC3, POLR2M, AGAP6, AZI2, SUCLA2, DET1, ACSL3, OGDH, ELMO2, RAPGEF1, KRT86, VBP1, MIX23, WWTR1, ACIN1, MAP1LC3B, IPO7,
INTS15, MAD2L1BP, KLF16, PTBP1, GTF3C4, LMO7DN, NBPF4, PMVK, MYL12A, DNAJC11, DDA1, IGF1R, RAB10, TUBB4B, TAF13, PNISR, LIMS1, CDK4, SUMO2, CIRSR, TSEN34, UBIAD1, ENO1, RNASEH2A, UBA3,
WDR24, KRTAP4-7, ARHGAP11A, UNC50, DIDO1, HSCB, H2AB1, BAP1, RTRAF, PPM1D, APIP, CEP57, TOMM20, CDIPT, TIAL1, ADAT2, DPH1, HUS1, RTEL1, DCP2, MNAT1, FANCM, KRTAP5-8, GOLGA6B, SREK1,
TDG, MCMBP, VDAC3, UBE4B, LCN15, SKA3, SRSF6, DRD5, GET3, RBM48, RAD51D, NR2C2AP, CFAP20, HEMK2, VMA22, FANCI, SRPK1, HMGB3, SART1, STN1, SUGT1, PPM1G, GAR1, THAP11, DSCC1,
CENPT, PAXBP1, NDUFAB1, SHQ1, CHORDC1, F8A3, CTU2, KLRC2, CHD4, FXN, RIC1, FBXO42, STK40, IFNA1, SRP14, AHCY, TIMM8A, REPS1, USP7, RPS19BP1, DAXX, HSP90B1, MED26, ZNF141, ZNF593,
DDX51, AIFM1, PSMF1, MOCS3, ACTR3, KCTD10, MSL1, EIF4G2, ZNHIT6, PAICS, ESCO2, SOD2, WDR7, KPNA4, DDX55, THG1L, POLR1E, CALCB, ACO2, TDP2, HUWE1, RGP1, PPP2R5E, SNAP23, UBE3D,
LSM14A, HYOU1, VPS35, CCDC6, CERS2, GPI, UBR5, TSC22D2, RAB7A, NKAPD1, PPP1R35, STT3A, RGPD2
